# H3K4me1 keratinocyte hg19

Organism: Homo sapiens
Source: Enrichr library ENCODE Histone Modifications 2015
Set type: genes marked by a histone modification in a cell type, from ChIP-seq
Resource: http://genome.ucsc.edu/ENCODE/downloads.html

Genes (2000):
A2ML1, AADACL3, ABCA13, ABCA2, ABCC10, ACBD7, ACE2, ACHE, ACOT1, ACOT8, ACSM3, ACSS3, ACTBL2, ACTN3, ACTR3C, ACYP2, ADAM10, ADAM30, ADAM32, ADAM9, ADAMTS9-AS2, ADAP2, ADAR, ADCK1, ADCY3,
ADGB, ADGRD2, ADGRF2P, ADGRV1, ADHFE1, ADORA1, ADORA2A-AS1, ADORA3, ADPRH, AEN, AFAP1-AS1, AFG2A, AGAP2-AS1, AGR2, AGTRAP, AIFM2, AK7, AKR1A1, ALDH1A2, ALDH1L1, ALDH9A1, ALG2, ALK, ALKBH2, ALKBH7,
ALOX15P1, ALOX5, ALOX5AP, ALPP, AMACR, AMBRA1, AMER2, AMPD2, ANGEL1, ANGPTL2, ANGPTL4, ANKDD1A, ANKRD1, ANKRD19P, ANKRD2, ANKRD29, ANKRD30BL, ANKRD31, ANKRD34B, ANKRD36BP2, ANO4, ANO8, ANO9, ANXA2P2, ANXA2R,
ANXA9, AOX1, AP1G2, APOBEC3B, APOD, APOE, APOL1, APOL2, APOL6, APP, AQP10, ARAP1, ARB2BP, ARC, ARHGAP20, ARHGAP25, ARHGAP27, ARHGAP27P1, ARHGAP30, ARHGDIB, ARHGEF26, ARHGEF38, ARL11, ARL14, ARMH4,
ARPIN, ARPIN-AP3S2, ARTN, ASCC1, ASH1L, ASNS, ASPHD1, ATF5, ATG14, ATG16L2, ATP11C, ATP1A3, ATP1B2, ATP5F1A, ATP5MC2, ATP5MC3, ATP5MF, ATP5MF-PTCD1, ATP6V0A1, ATP6V0E2, ATP6V1B2, ATP6V1G2, ATP7B, ATP8B5P, ATXN3,
ATXN7L3, B4GALNT1, B4GALNT2, B4GALNT4, B4GALT3, BAK1, BANF2, BANK1, BBOX1, BBS2, BCHE, BCL2A1, BCL2L10, BCL2L14, BCL2L15, BCL9, BCO1, BCO2, BCRP2, BDNF, BEX2, BEX3, BFSP1, BGLAP, BICDL3P,
BIRC3, BLTP3B, BMP3, BORCS7, BORCS7-ASMT, BRME1, BRMS1, BSG, BTBD8, BTC, BTN2A1, C10orf67, C10orf88, C10orf95, C11orf52, C12orf42, C17orf100, C19orf25, C1orf115, C1orf210, C1orf216, C1orf226, C1QL4, C1QTNF2, C1QTNF3-AMACR,
C1QTNF6, C1R, C1RL-AS1, C20orf141, C20orf96, C22orf39, C2CD4B, C2orf68, C3, C3AR1, C3orf70, C4BPB, C4orf51, C5orf24, C5orf46, C6orf141, C6orf89, C8G, C8orf48, C8orf74, CA11, CA13, CA9, CABLES1, CABYR,
CACNB4, CACYBP, CAD, CADM1, CALB2, CALCA, CALCRL, CALHM3, CALHM4, CALM1, CALML5, CAMK1, CAMP, CAND2, CAPG, CAPN14, CAPN8, CAPS, CAPS2, CAPZA2, CARD16, CARD6, CASP10, CASP14, CASP7,
CATSPERD, CATSPERZ, CAVIN3, CBLN3, CC2D2A, CCDC106, CCDC121, CCDC126, CCDC13, CCDC146, CCDC162P, CCDC167, CCDC169, CCDC169-SOHLH2, CCDC17, CCDC175, CCDC180, CCDC181, CCDC25, CCDC39, CCDC43, CCDC50, CCDC78, CCDC83, CCL22,
CCL5, CCNA1, CCRL2, CCT7, CD200, CD200R1, CD320, CD34, CD83, CD8A, CDAN1, CDC14B, CDC27, CDC42EP5, CDC50B, CDC5L, CDCP2, CDH16, CDH2, CDH3, CDHR4, CDK15, CDKL2, CDKN1A, CDKN1C,
CDON, CEACAM1, CEACAM19, CEMP1, CENPI, CENPM, CENPS, CENPS-CORT, CEP15, CEPT1, CES4A, CFAP144, CFAP221, CFAP251, CFAP299, CFAP44, CFAP52, CFAP73, CFAP77, CFAP92, CFLAR-AS1, CFTR, CGREF1, CH25H, CHCHD10,
CHDH, CHEK1, CHI3L1, CHL1, CHMP3, CHMP4A, CHMP7, CHRM1, CHRNA6, CHRNB1, CHRNB4, CHST4, CHST6, CIB4, CIITA, CIMAP3, CIMIP2C, CIMIP5, CITED1, CKLF, CKLF-CMTM1, CLCA4, CLDN4, CLDN6, CLDN8,
CLDND1, CLEC2A, CLEC7A, CLIC2, CLINT1, CLK1, CLNS1A, CLPTM1, CLXN, CMAHP, CMTM3, CMTM6, CMTM7, CMYA5, CNIH3, CNNM4, CNRIP1, CNTNAP1, COASY, COG5, COG6, COL19A1, COL22A1, COL25A1, COL5A2,
COL5A3, COMMD7, COMMD8, COPG2, COQ10A, COQ8B, CORO7, CORO7-PAM16, COX6C, COX7A2, CPA6, CPS1, CPT2, CPVL, CRACR2A, CRACR2B, CRAT, CRISPLD2, CROCC, CRY2, CRYAB, CRYBA1, CSF1, CSGALNACT1, CSMD2,
CSNK2A3, CSPG4, CSRNP2, CSTA, CSTPP1, CTIF, CTPS1, CTPS2, CTSC, CTSF, CTSS, CTXN2, CUL2, CUL7, CX3CR1, CXCL11, CXCL8, CXCL9, CXXC4, CYB561D2, CYBRD1, CYFIP2, CYP11A1, CYP1B1, CYP2C18,
CYP2U1, CYP4F12, CYP4F3, CYP7B1, CYSLTR1, CYSRT1, CYTH4, D2HGDH, DAAM2, DACH2, DBIL5P, DBNDD2, DDIT3, DDN, DDO, DDX19B, DEFB135, DENND4B, DEPDC5, DEPTOR, DERL3, DGAT2, DGAT2L6, DGKG, DHDH,
DHX58, DIRAS2, DIRAS3, DKFZp451B082, DKFZP566F0947, DKK2, DLAT, DLG2, DMRT2, DNAAF11, DNAH12, DNAH6, DNAI1, DNAI3, DNAJB12, DNAJB2, DNAJC1, DNAJC15, DNAJC22, DNAJC4, DNAJC5B, DNASE1L2, DNER, DNM1L, DNMT1,
DNMT3A, DNPH1, DOCK3, DOCK8-AS1, DOHH, DPH7, DPM2, DPP4, DPY19L2P4, DRC4, DRC5, DUSP26, DUSP29, DYNC1I2, DYNLRB2, DYNLT3, DYNLT5, DYRK3, EBF1, EBF2, EBI3, EBNA1BP2, ECHDC2, ECT2L, EDARADD,
EFCAB10, EFCAB12, EFCC1, EFEMP1, EFHB, EFHC2, EFNA4, EFS, EGF, EGR4, EIF4E, EIF4EBP3, EIF5A, ELMO3, ELOVL3, ELOVL5, EMBP1, EMC9, EML4, EN1, ENKUR, ENPP2, ENPP4, ENTREP1, EPHA3,
EPHA5, EPHA7, EPHB1, ERAP2, ERBB3, ERG, ESM1, ESX1, ETFBKMT, ETNPPL, EVA1B, EVI2A, EVI2B, EVI5, EVPL, EVPLL, EXD1, EXOC1, EXT2, F5, FAAP20, FAIM, FAM107A, FAM110D, FAM131C,
FAM133A, FAM13C, FAM151A, FAM167A, FAM167B, FAM186A, FAM221B, FAM222B, FAM234B, FAM25A, FAM47E-STBD1, FANCL, FAS-AS1, FASTK, FAXDC2, FBXL15, FBXL5, FBXO16, FBXO38, FBXO4, FBXW5, FCGRT, FCHO1, FCRLA, FCRLB,
FDX2, FER1L4, FEZ2, FFAR2, FGD3, FGFBP2, FGFBP3, FGFR4, FGL1, FGL2, FHL1, FILIP1L, FKBP15, FLG, FLII, FLJ23867, FLJ41941, FLJ43390, FLJ46066, FLT3, FLT3LG, FMN1, FMO4, FMO5, FNDC11,
FOXL1, FOXN2, FREM2, FRMD3, FRMD4B, FRMD8, FRMPD4, FRZB, FSBP, FUT1, FUT3, FUT4, FUZ, FXN, FYTTD1, FZD6, GABRB1, GADD45G, GADL1, GALC, GALNT15, GALNT6, GAPVD1, GAST, GBGT1,
GBP2, GBP6, GCKR, GCNT2, GCSAM, GDE1, GDF7, GDPD3, GFRA2, GGA1, GGT1, GHDC, GIMAP2, GJA1, GJC1, GJC3, GKN1, GLE1, GLI1, GLIPR1, GLIPR1L1, GLIS3-AS1, GLMP, GLRB, GLRX,
GLRX2, GLT8D2, GLTPD2, GLYATL1, GMIP, GMPPA, GNAL, GNG11, GNG7, GNMT, GOLM1, GOLT1A, GORASP2, GOT2, GPAM, GPATCH8, GPC6, GPD1, GPD2, GPHA2, GPHN, GPI, GPN1, GPR183, GPR19,
GPR85, GPRASP3, GPRC5C, GPRIN2, GPX2, GRAMD4, GRB14, GRB7, GREP1, GRIA4, GRIN2A, GRM8, GRPR, GSPT1, GSX2, GTF3C6, GTPBP3, GULP1, GUSBP5, H2AC4, H2BC11, H2BC8, H4C11, HABP2, HACD4,
HADHA, HADHB, HAMP, HAP1, HAUS1, HAUS4, HCG11, HCG25, HCG4, HDDC3, HDHD3, HEMK2, HENMT1, HEPHL1, HHAT, HIBCH, HINT1, HK2, HLA-H, HLCS, HLTF, HMBS, HMGB3P1, HNMT, HOGA1,
HOPX, HOXA11, HOXB5, HPCAL4, HPGD, HSD11B1L, HSD17B14, HSD17B3, HSD52, HSF2BP, HSPB1, HSPB3, HSPB6, HTR1D, HTR2A, HTR7, HVCN1, HYAL4, HYI, HYPK, IARS1, ID2, IDS, IFI44L, IFITM2,
IFT140, IFT43, IFT46, IGFBP1, IGFBP6, IGFL1, IGFL2, IKBKG, IKZF3, IL11RA, IL12RB1, IL12RB2, IL13RA1, IL17C, IL17RB, IL20, IL20RA, IL22RA1, IL2RG, IL32, IL34, IL36G, IL36RN, IL6R, IMPDH2,
INGX, INHA, INO80C, INPP1, INPP5J, INSL4, INTS2, INTS9, IPO4, IQCF1, IQGAP3, IRF1, IRF4, IRF9, ISG15, ITGA10, ITGA11, ITGA4, ITPRIPL1, IVD, IZUMO1R, JAM2, KANSL3, KATNAL2, KBTBD4,
KBTBD7, KCNE4, KCNG3, KCNJ5-AS1, KCNJ6, KCNK13, KCNK2, KCNN3, KCNS1, KCNT2, KCTD14, KDELR3, KDR, KHK, KIAA0040, KIAA0319, KIF21A, KIF3B, KIF5A, KIRREL3, KLC2, KLC3, KLF9, KLHDC8B, KLHL13,
KLHL3, KLHL41, KLK10, KLK5, KLK7, KLRG2, KMO, KNSTRN, KRAS, KRT222, KRT23, KRT24, KRT34, KRT40, KRTAP1-5, KRTAP19-1, KRTAP4-6, KRTAP4-7, KRTCAP3, KSR1, KTI12, KY, L3MBTL2, LAGE3, LAMA2,
LAMA3, LAMC2, LATS2, LBX1-AS1, LBX2, LCE1C, LCE1E, LCE3D, LCE3E, LCE6A, LCN2, LCP1, LCTL, LDHC, LGALS3BP, LGALS8, LGALS9, LGALS9C, LGR5, LHFPL7, LHX2, LHX9, LIFR, LIN37, LINC00112,
LINC00113, LINC00114, LINC00161, LINC00239, LINC00265, LINC00313, LINC00324, LINC00339, LINC00511, LINC00515, LINC00520, LINC00652, LINC00954, LINC01433, LINC01558, LINC02872, LINC02913, LINC02915, LINC03122, LIPH, LITAF, LMBRD1, LMNTD1, LMOD1, LMTK3,
LOC100128164, LOC100128505, LOC100128682, LOC100128977, LOC100128993, LOC100129148, LOC100129213, LOC100129427, LOC100129480, LOC100130581, LOC100130872, LOC100130992, LOC100131347, LOC100131733, LOC100132526, LOC100132781, LOC100132891, LOC100133286, LOC100133308, LOC100133445, LOC100144602, LOC100192426, LOC100233209, LOC100270804, LOC100287616,
LOC100287722, LOC100288748, LOC100288974, LOC100289255, LOC100293516, LOC100302650, LOC100499489, LOC100505478, LOC100505483, LOC100505702, LOC100505876, LOC100506178, LOC100506229, LOC100506314, LOC100506757, LOC100506895, LOC100507066, LOC100507156, LOC100507240, LOC100507300, LOC100616530, LOC100652759, LOC145474, LOC149773, LOC150197,
LOC151475, LOC152225, LOC152742, LOC201651, LOC257358, LOC283070, LOC283194, LOC283299, LOC283392, LOC284276, LOC284751, LOC284798, LOC284801, LOC284865, LOC285626, LOC285629, LOC285965, LOC286189, LOC286238, LOC338579, LOC338739, LOC339529, LOC386758, LOC387647, LOC389332,
LOC390940, LOC401109, LOC440356, LOC440700, LOC643723, LOC643733, LOC644145, LOC644714, LOC645206, LOC646324, LOC646498, LOC647323, LOC648987, LOC653653, LOC728084, LOC728613, LOC728819, LOC728978, LOC729609, LOC729678, LOH12CR2, LOXL1, LOXL2, LPAR5, LRFN2,
LRFN5, LRG1, LRGUK, LRRC23, LRRC34, LRRC4, LRRC59, LRRC71, LRRC8E, LRRIQ1, LRRN4CL, LTBP3, LY6K, LY96, LYPLA1, LYPLAL1, LYRM9, LZTFL1, MACC1, MAGI2-AS3, MAJIN, MANBA, MANSC4, MAP10, MAP1B,
MAP1LC3B2, MAP1S, MAP2K2, MAP2K6, MAP6, MAP7D2, MARCHF1, MAT1A, MATN4, MB, MBD1, MCAT, MCC, MCF2L, MCHR1, MCIDAS, MCMDC2, MCTP1, MDK, MECOM, MED12, MED27, MED31, MELTF-AS1, MEN1,
MEOX1, MESP1, MESTIT1, METTL22, MFAP1, MFAP5, MFF, MFN2, MFSD2B, MGAT5, MGC16703, MGC27382, MIA, MIA2, MICALL2, MICU1, MID1, MIDEAS, MINDY3, MINPP1, MIOS, MIR1204, MIR1248, MIR1282, MIR143,
MIR148B, MIR152, MIR155, MIR17, MIR18A, MIR190B, MIR1914, MIR1915HG, MIR19A, MIR20A, MIR214, MIR218-1, MIR2277, MIR2682, MIR301A, MIR3115, MIR3120, MIR3128, MIR3143, MIR3150A, MIR3150B, MIR3179-1, MIR3179-2, MIR3179-3, MIR3199-1,
MIR3199-2, MIR320A, MIR3609, MIR3622B, MIR3648-1, MIR3649, MIR3650, MIR3676, MIR3680-1, MIR3684, MIR374A, MIR378D2, MIR3922, MIR3926-1, MIR3926-2, MIR3939, MIR425, MIR4295, MIR4296, MIR4312, MIR4482, MIR4500HG, MIR4514, MIR4633, MIR4638,
MIR4645, MIR4657, MIR4680, MIR4707, MIR4727, MIR4734, MIR4748, MIR4784, MIR4787, MIR4788, MIR4792, MIR4795, MIR4799, MIR4800, MIR497HG, MIR550B1, MIR591, MIR647, MIR648, MIR657, MIR663A, MIR874, MIR9-2, MIR944, MIRLET7G,
MISO1, MKRN1, MLF1, MLNR, MLST8, MLX, MMADHC, MMP1, MMP11, MMP12, MMP19, MMP7, MNAT1, MOB2, MORC2, MORF4L2, MORN4, MORN5, MOV10, MPG, MPP2, MPZL3, MR1, MROH9, MRPL19,
MRPL24, MRPL43, MRPL52, MRPL53, MRPS10, MRPS21, MSLN, MST1, MST1L, MT1DP, MT1E, MT1F, MT3, MTHFD2L, MTHFS, MTMR3, MTMR8, MTNR1B, MTPAP, MUC20, MVP, MX2, MXI1, MYCN, MYEOV,
MYG1, MYL5, MYO1C, MYO3B, MYOM2, MYOZ1, MYOZ2, MYPN, MYRIP, N4BP2L1, NAALAD2, NAALADL2, NACA4P, NADK, NAGLU, NAXD, NBL1, NCDN, NCR3LG1, NDC1, NDP, NDST3, NDUFA8, NDUFB2, NDUFC2,
NDUFC2-KCTD14, NDUFS3, NECAB1, NECAB3, NEFL, NEIL1, NEK3, NEK5, NEK6, NET1, NEU1, NEURL3, NEUROG1, NEXN, NFATC2, NFE2, NFKBIL1, NFKBIZ, NHLRC1, NHLRC4, NHSL1, NKAPL, NKX2-1, NKX6-1, NLRP1,
NMB, NME2, NMNAT2, NNT, NOB1, NOD1, NOL4, NOPCHAP1, NOTO, NPBWR1, NPDC1, NPL, NPPC, NPR1, NPRL2, NPY1R, NPY4R, NR2F1, NR3C1, NRG2, NRG4, NRN1L, NRROS, NSG1, NSMCE1,
NSMCE4A, NSMF, NT5C1B, NT5C1B-RDH14, NT5DC2, NTN3, NUAK1, NUAK2, NUBP1, NUDT6, NUP43, NUPR1, NWD1, OASL, OAZ3, OCLN, ODAD1, ODAPH, ODF2, ODZ3, OFD1, OLFML2A, OLFML3, OLMALINC, OLR1,
OR10S1, OR4F6, OR7E91P, ORAI3, ORMDL3, OSBPL1A, OSBPL7, OTOP2, OTUB1, OXGR1, OXTR, P3H3, P4HA3, P4HTM, PABIR3, PABPC1L, PABPN1, PACC1, PACRG, PAH, PAIP1, PALM2AKAP2, PANK1, PAQR6, PARD6A,
PARP10, PARP15, PARP6, PARP8, PARP9, PBXIP1, PCDH18, PCDH9, PCDHAC1, PCDHGC5, PCLAF, PCP4L1, PDE3A, PDE7B, PDE8A, PDGFRL, PDIA3P1, PDK2, PDLIM3, PECR, PELP1, PER2, PES1, PEX11A, PEX2,
PF4, PFAS, PGAM2, PGCKA1, PGLYRP4, PGPEP1, PHF8, PHKG1, PIANP, PIGO, PIK3IP1, PINX1, PIP5KL1, PIPOX, PIR, PISD, PITX3, PKHD1, PLA2G3, PLA2G4C, PLAAT4, PLAC9, PLAGL1, PLAT, PLAUR,
PLCD4, PLCXD1, PLEKHA2, PLEKHA3, PLEKHB1, PLEKHD1, PLEKHF1, PLEKHG7, PLGRKT, PLLP, PLPPR1, PLTP, PM20D1, PM20D2, PMFBP1, PMPCB, PNKP, PNMA8A, PNMA8B, PNP, PNPLA2, PNPLA7, PNPLA8, POC1B, POC1B-GALNT4,
PODNL1, POF1B, POLE2, POLI, POLR1B, POLR2K, POMC, PON2, POSTN, PPA2, PPBP, PPFIA2, PPIF, PPM1E, PPP1R15B, PPP1R36, PPP1R3E, PPP1R42, PPP2R5B, PRDM1, PRDX1, PRELP, PREX2, PRICKLE2, PRKCG,
PRMT2IP, PROCA1, PROM1, PROS1, PRPF18, PRR15L, PRR16, PRR21, PRR29, PRR9, PRSS22, PRSS3, PRXL2A, PSAP, PSAPL1, PSMG2, PSORS1C2, PSTK, PSTPIP2, PTGER2, PTGIR, PTGR1, PTPA, PTPN13, PTPN3,
PVR, PYROXD2, QDPR, QNG1, QPCT, QRFP, QTRT1, R3HCC1, RAB17, RAB19, RAB20, RAB27B, RAB36, RAB38, RAB3A, RAB3B, RAB3C, RAB3D, RABIF, RAC2, RAD18, RAD51C, RAD9B, RADX, RAE1,
RAET1L, RARS1, RASD1, RASGRF1, RASGRP2, RASSF9, RBAK, RBAK-RBAKDN, RBBP8NL, RBM15B, RBM5, RBM6, RCAN2, RDH13, RDH16, RECK, REEP1, REEP2, RERG, REX1BD, RGS16, RGS7BP, RIBC2, RIF1, RILP,
RINL, RNASE8, RNASEL, RND1, RNF125, RNF128, RNF182, RNF207, RNF222, RNF223, RNF8, RNFT1, RNLS, ROCK1P1, RPL19P12, RPL36, RPTOR, RRM2, RSPH14, RTCB, RTEL1, RTEL1-TNFRSF6B, RTRAF, RUBCNL, RUNX2,
RUSC1, RXFP4, S100A11, SAA1, SAA2, SAA2-SAA4, SAMD12-AS1, SAMD15, SAMD9L, SARM1, SATL1, SCAND1, SCARNA9L, SCEL, SCG2, SCG3, SCGN, SCIN, SCML2, SCN9A, SCNN1B, SCRN1, SCRN2, SDR42E1, SDSL,
SEC14L2, SEC14L6, SEC61B, SEC62, SECTM1, SELENBP1, SELENOH, SELENOP, SELENOV, SELL, SEMA5B, SERF2-C15ORF63, SERHL, SERHL2, SERINC4, SERPINA1, SERPINB1, SERTAD4-AS1, SETMAR, SF3B4, SFRP2, SFT2D3, SGCE, SGK1, SGMS2,
SH2D5, SH3BGRL3, SHC3, SHCBP1, SHH, SHISA3, SHROOM3, SIPA1, SIRAL2, SIRPG, SIRT4, SIX3, SKINT1L, SKOR1, SLAMF7, SLC11A1, SLC11A2, SLC12A6, SLC12A8, SLC14A1, SLC15A3, SLC16A3, SLC22A17, SLC22A4, SLC25A26,
SLC25A35, SLC26A4, SLC26A7, SLC26A8, SLC27A2, SLC29A3, SLC2A11, SLC2A12, SLC31A1, SLC31A2, SLC34A2, SLC35B4, SLC35D1, SLC35E3, SLC35G2, SLC36A2, SLC38A4, SLC39A11, SLC39A8, SLC46A2, SLC4A4, SLC51A, SLC52A3, SLC5A1, SLC5A8,
SLC61A1, SLC66A1LP, SLC6A14, SLC6A2, SLC6A4, SLC7A4, SLC9B2, SLC9C1, SLEAR, SLF2, SLFN12L, SLFN13, SLIT3, SLPI, SMAD5-AS1, SMARCD3, SMC1B, SMOX, SMPDL3A, SMPDL3B, SMS, SMYD5, SNAI1, SNAP23, SNAP25,
SNAPIN, SNCA, SNHG28, SNORA10, SNORA37, SNORA41, SNORA44, SNORA52, SNORA54, SNORA61, SNORA64, SNORA69, SNORA71A, SNORA71D, SNORA71E, SNORA7B, SNORA80B, SNORA81, SNORD100, SNORD103B, SNORD105, SNORD110, SNORD114-21, SNORD114-24, SNORD17,
SNORD18B, SNORD1B, SNORD29, SNORD30, SNORD32A, SNORD36B, SNORD38A, SNORD42A, SNORD4B, SNORD51, SNORD53, SNORD58C, SNORD59B, SNORD62A, SNORD62B, SNORD72, SNORD78, SNORD79, SNORD82, SNORD88C, SNORD96A, SNRNP27, SNRNP48, SNRNP70, SNUPN,
SNX12, SNX16, SOD3, SOX14, SP140L, SPAG1, SPAG4, SPATS2L, SPC25, SPINK2, SPINK5, SPINK6, SPMIP8, SPOCK3, SPON2, SPRED3, SPRR1A, SPRR2E, SPTB, SRGN, SRI, SRP19, SRP54, SRPX, SRPX2,
SSMEM1, SSPN, SSR1, SSTR1, ST20-AS1, ST6GALNAC1, ST6GALNAC3, STAP2, STARD10, STARD13, STARD8, STBD1, STC2, STEAP1, STEAP2, STEAP4, STK33, STMND1, STOX2, STX19, STXBP6, SUGT1P1, SULF1, SULF2, SULT1B1,
SULT2B1, SUMF1, SUOX, SUSD4, SYCE2, SYT1, SYT12, TAC1, TACR2, TAKR, TAPBPL, TAS2R30, TAX1BP1, TBC1D15, TBC1D30, TBCEL, TBKBP1, TBL1X, TBR1, TCEAL1, TCHP, TCIRG1, TCN2, TCTN2, TEAD2,
TEKT2, TENM2, TET1, TFEC, TFPI2, TGIF1, TGM5, TGOLN2, THAP3, THAP7, THAP7-AS1, THBD, THBS3, THEM5, THRA, THSD1, TICAM2, TIGD2, TIMM50, TIMP4, TIPE2, TK2, TLCD5, TLDC2, TLR1,
TM2D2, TMC4, TMC5, TMC6, TMCO6, TMEM106A, TMEM108, TMEM120A, TMEM143, TMEM144, TMEM156, TMEM196, TMEM216, TMEM222, TMEM223, TMEM231, TMEM244, TMEM272, TMEM277P, TMEM33, TMEM51-AS1, TMEM52B, TMEM71, TMEM86A, TMEM98,
TMPRSS11D, TMPRSS11E, TMPRSS11F, TMPRSS12, TMPRSS13, TMUB1, TNC, TNFAIP8L2-SCNM1, TNFRSF10C, TNFRSF12A, TNFRSF17, TNFRSF18, TNFRSF19, TNFRSF1B, TNFRSF8, TNFSF10, TNK1, TNS2, TOB1, TOM1, TOMM20, TOMM34, TOPBP1, TOR4A, TP53BP1,
TP53I3, TPCN2, TPD52L1, TPRG1, TRA2B, TRABD2A, TRAF5, TRANK1, TRAPPC2, TRAPPC5, TRAPPC6A, TRDMT1, TREH, TREM1, TREML1, TRIM2, TRIM21, TRIM22, TRIM38, TRIM44, TRIM45, TRIM46, TRIM5, TRIM67, TRIM9,
TRMT11, TRMT2B, TRMT9B, TRPM6, TRPV1, TRPV3, TSC1, TSC22D3, TSNAXIP1, TSPAN10, TSPAN19, TSPAN3, TSPAN33, TSSK6, TTC16, TTC27, TTC29, TTF1, TTLL1, TTLL11, TTLL13, TTLL6, TTPA, TUBA1B, TUBAL3,
TUBB3, TUBG2, TUBGCP4, TUSC1, TUSC3, TWF2, TWIST2, TWNK, TXLNB, TXNDC15, UBA1, UBA7, UBALD1, UBE2D2, UBE2D4, UBE2H, UBE2L6, UBE4A, UBXN1, UCA1, UCP1, UFSP1, UGT1A8, UHMK1, UNC119B,
UNC5CL, UPK3B, UQCC1, URGCP, USP16, USP33, USP40, VAMP8, VAT1L, VAX1, VESTAR, VGLL1, VGLL2, VSIG2, VSNL1, VSTM5, VTCN1, VTRNA1-1, VTRNA1-2, VTRNA1-3, VWA2, VWA8, VWF, WASL, WDR13,
WDR38, WDR48, WDR87, WFDC10A, WFDC2, WHAMM, WNT3A, XAF1, XDH, XG, XGY2, XPNPEP1, XYLT2, YEATS4, YTHDC1, YTHDF2, ZBBX, ZBTB17, ZBTB47, ZBTB8A, ZBTB8B, ZC2HC1C, ZC3H12D, ZDHHC18, ZFP37,
ZFP69B, ZG16B, ZIC5, ZKSCAN1, ZKSCAN7, ZMYM3, ZMYND10, ZNF114, ZNF14, ZNF169, ZNF204P, ZNF219, ZNF22, ZNF236, ZNF271P, ZNF285, ZNF30, ZNF334, ZNF385B, ZNF396, ZNF468, ZNF474, ZNF48, ZNF484, ZNF488,
ZNF502, ZNF503-AS1, ZNF518A, ZNF542P, ZNF575, ZNF580, ZNF586, ZNF589, ZNF607, ZNF688, ZNF689, ZNF704, ZNF750, ZNF774, ZNF780B, ZNF781, ZNF812P, ZNF815P, ZNF875, ZNRF2, ZP3, ZSCAN2, ZSCAN30, ZSCAN31, ZSWIM3
